# Bisphosphonates

Organism: Homo sapiens
Source: DGIdb

Targets (15):
- ABCC4 (ATP binding cassette subfamily C member 4 (PEL blood group)): PharmGKB
- ALDH1A2 (aldehyde dehydrogenase 1 family member A2): PharmGKB
- CSRNP3 (cysteine and serine rich nuclear protein 3): PharmGKB
- FDPS (farnesyl diphosphate synthase): PharmGKB
- IGFBP7 (insulin like growth factor binding protein 7): PharmGKB
- IL1B (interleukin 1 beta): PharmGKB
- KCNT2 (potassium sodium-activated channel subfamily T member 2): PharmGKB
- MARCHF1 (membrane associated ring-CH-type finger 1): PharmGKB
- MEX3C (mex-3 RNA binding family member C): PharmGKB
- PHB2 (prohibitin 2): PharmGKB
- PKLR (pyruvate kinase L/R): PharmGKB
- RBMS3 (RNA binding motif single stranded interacting protein 3): PharmGKB
- SFRP5 (secreted frizzled related protein 5): PharmGKB
- TAFA5 (TAFA chemokine like family member 5): PharmGKB
- TBC1D32 (TBC1 domain family member 32): PharmGKB
